negative regulation of cytokine production involved in immune response
Gallus gallus, Gene Ontology annotations

Any process that stops, prevents, or reduces the frequency, rate, or extent of cytokine production contributing to an immune response.

Identifier: GO:0002719
Synonyms: down-regulation of cytokine production during immune response
Parent terms: is a negative regulation of cytokine production; is a negative regulation of production of molecular mediator of immune response; is a regulation of cytokine production involved in immune response
Regulates: negatively regulates cytokine production involved in immune response
Child terms with annotated genes: negative regulation of T cell cytokine production (1); negative regulation of macrophage cytokine production (3); negative regulation of mast cell cytokine production (1)
Aspect: biological process
Evidence codes: IEA electronic annotation

Genes annotated directly (2):
- APOA1 (apolipoprotein AI): involved in, IEA
- IL10 (interleukin 10): involved in, IEA

Further genes annotated to more specific terms (5):
BCL6 TBX21 TGFB2 TGFB3 TGFBR2
